# PQLC3

Organism: Homo sapiens
Source: miEAA, NPInter mature

microRNAs (2):
- hsa-miR-223-3p
- hsa-miR-219a-2-3p
